Organism: Homo sapiens
Source: DisGeNET, curated associations
Class: Disease or Syndrome

Associated genes (9):
- TRPC6 (transient receptor potential cation channel subfamily C member 6): score 0.35; GENOMICS_ENGLAND; 1 papers
- INF2 (inverted formin 2): score 0.32; GENOMICS_ENGLAND; 1 papers
- SYNPO (synaptopodin): score 0.31; GENOMICS_ENGLAND; 1 papers
- NXF5 (nuclear RNA export factor 5): score 0.31; GENOMICS_ENGLAND; 1 papers
- COL4A5 (collagen type IV alpha 5 chain): score 0.30; GENOMICS_ENGLAND; 1 papers
- E2F3 (E2F transcription factor 3): score 0.30; GENOMICS_ENGLAND; 1 papers
- LMNA (lamin A/C): score 0.30; GENOMICS_ENGLAND; 1 papers
- LMX1B (LIM homeobox transcription factor 1 beta): score 0.30; GENOMICS_ENGLAND; 1 papers
- ARHGAP24 (Rho GTPase activating protein 24): score 0.30; GENOMICS_ENGLAND; 1 papers

Disease: Focal Segmental Glomerulosclerosis, Not Otherwise Specified
UMLS: C4049702
